Organism: Rattus norvegicus
Source: Rat Genome Database disease ontology annotations
Evidence codes: ISO sequence orthology

Genes annotated directly (2):
- Mtor (mechanistic target of rapamycin kinase): treatment, ISO PMID:23054313
- Pkd1 (polycystin 1, transient receptor potential channel interacting): ISO from ClinVar PMID:25741868

Disease: kidney angiomyolipoma
Identifier: DOID:8411
Synonyms: angiomyolipoma of kidney; renal angiomyolipoma
Parent terms: is a kidney benign neoplasm; is a angiomyolipoma
